microRNA set: PNMA1
Species: Homo sapiens
Database: miEAA, miRTarBase mature

microRNAs (5):
hsa-miR-30b-5p, hsa-miR-30e-5p, hsa-miR-30c-5p, hsa-miR-30a-5p, hsa-miR-30d-5p
